microRNA: hsa-miR-550a-3p
Species: Homo sapiens
Database: DIANA-TarBase v9

Targets supported by CLASH (1):
- DNAJA3 (DnaJ heat shock protein family (Hsp40) member A3)

Targets supported by HITS-CLIP (203):
RAP2C, EEF1B2, MBLAC2, POGK, USP33, MAP1A, ZNF789, GPR137C, CCNY, P3R3URF-PIK3R3, PCDH17, TUT7, HARS2, MTF2, TRIM33, PSMD14, SPART, CLIC1, NSUN6, NSD1, HSP90AA1, NUP107, STK24, CDC42, MAP1B,
APTX, DYRK2, SLTM, CSRNP3, SAMD4A, RBM12, DDX5, TENM2, PNN, FBXO9, EIF2S3, UBA6, TRPM7, UBR2, SCYL2, USP34, PIK3R3, GPATCH8, USP8, SELENOS, PDGFRA, SBNO1, RPN1, NUP205, SPTY2D1,
H4C6, NUP153, SYTL5, PPP4R1, TUT4, THBS2, CAAP1, PRKDC, ZNF230, RBM33, NFIB, FUT8, TOP1, BCL7B, SGK1, SLC8A1, RPS6KA3, PARM1, ARID5B, HSP90AB1, PCNP, HMGCS1, SLC71A1, AQP4, MRPL14,
GINS2, TOGARAM1, ZFHX3, DPAGT1, TBL1XR1, EMC2, IQGAP1, NHSL3, ANKIB1, RBM26, HSPA9, SATB2, LIPA, KDM7A, VPS13A, GNB1, NBEA, BPTF, SIX4, RETREG3, TDP1, PPM1G, CMAS, PAK3, NKRF,
G3BP2, ARPC1B, MAPK6, SYNCRIP, EFEMP1, XBP1, SPG21, ENSG00000288258, PDS5B, INO80D, ACTN1, SLCO3A1, PCDH8, LTN1, UNKL, DYSF, YWHAE, EFTUD2, NCOA1, GARS1, LIMCH1, TRIP12, ASCC3, PPM1A, GRIA3,
SMCHD1, RCOR3, KARS1, MON1B, DDX20, POMT2, TRRAP, SESN3, VWA8, ENSG00000284292, CRIM1, TUBA1B, UNC5D, BCCIP, CDK12, PDS5A, DLD, CMC4, SETDB1, ANKRD12, TUG1, C5orf24, ZBTB18, RAPH1, SRF,
SOX11, LHFPL2, KCTD3, IDE, ASAP1, DCX, GGNBP2, ONECUT2, DDB1, MYCBP2, TBR1, SOBP, SLC26A2, ZNF598, GNPNAT1, MYL12A, ENSG00000289694, RIMS1, TENM3, DUSP1, PMPCB, INA, SPOPL, UBR4, KMT2D,
EIF4G1, MEF2C, BCL2L2, TENT4B, DDX10, ENSG00000283761, RBPMS, ANK2, ENSG00000289027, UBC, SEC23A, UBR3, TCP1, KDM5C, DENND2C, MYH14, DLC1, DDX17, MBD6, ABI1, BCL9, MAN1A2, MYH10, ATXN2, TBC1D14,
AKAP9, SNRPB, SLC5A3

Targets supported by HITS-CLIP, PAR-CLIP (29):
SON, ARID4B, NCOA3, RNF103, G3BP1, GNAI3, SRSF7, SPRY2, XPO1, CSNK1G1, NR4A1, CNOT6, ZNF703, ITPRIP, TRIM37, HIVEP1, TMPO, UBE3C, HAPSTR1, TP53INP1, IGF1R, SRRM2, ADNP, UBR5, SYT4,
ARF6, PURB, NCOA2, ZNF281

Targets supported by PAR-CLIP (287):
ABHD13, ABHD17B, ACVR1B, ADAM17, ADAM9, ADGB, ADK, AGO1, AKAP12, ALDH1B1, ALDH9A1, AMMECR1, ANKRD50, APC, ARID1A, ARL15, ASB7, ASH1L, ATG2B, BACH1, BBX, BCL11A, BIRC5, BMF, BMP2,
CACNB2, CALR, CAMSAP2, CAPRIN1, CAPZA1, CAST, CBFB, CCDC73, CCND1, CCNT1, CCNT2, CCT2, CCT6A, CDCA7L, CELF1, CEP63, CHD9, CHEK1, CLDN12, CNOT1, COL4A5, COQ3, COX7C, CPEB4, CPSF2,
CRK, CSNK1G2, CTDSPL2, DCAF10, DDX50, DIAPH1, DIDO1, DLX2, DMBT1, DMTF1, DNAJB1, DNAJC14, DNMT3A, DOCK4, DPH5, DR1, DUSP5, DYNC1LI2, E2F8, EGR2, EIF4G2, EIF5A, EMILIN2, ENSG00000270299, EP300,
EPM2AIP1, ERO1A, EYA1, FAM117A, FAM168B, FBXO11, FBXO42, FBXO7, FEM1B, FKTN, FMR1, FNBP1L, FNDC3B, FOXK2, FOXO3, GALNTL6, GATC, GBP2, GCA, GCNT4, GDE1, GDI2, GSPT1, GSS, H2AC17,
H2AZ1, HAUS2, HS3ST3B1, HSPA4, HUWE1, IMPA1, INSIG1, IPO5, IRF2, JMJD1C, KAT2A, KAT2B, KAT5, KCMF1, KCNK5, KCTD7, KDELR2, KDM2A, KHSRP, KIF3B, KIF5B, KIT, KLHL15, KLHL7, KMT2A,
KMT2B, KNTC1, KRTAP4-4, LEMD3, LONRF1, LRBA, MAFK, MAGI1, MAP3K10, MAP3K3, MAPK8IP2, MARCHF9, MBD2, MBNL3, MDM2, MED12, MED13, MEF2B, MMACHC, MON2, MORC2, MRTFB, MSH6, MYO1B, NAA25,
NBN, NCOA7, NELFE, NFAT5, NFE2L2, NFIA, NFYC, NKAPD1, NOL4L, NR3C1, NRARP, NUFIP2, NUP188, OTUD7B, OXR1, PAN2, PCDH7, PDZD8, PEG10, PGAM1, PHF14, PHLPP2, PIKFYVE, PITPNB, PJA2,
PLAGL2, PMPCA, PNISR, POLA1, PPP1CC, PPP2CA, PPP3R1, PPTC7, PRDM1, PRICKLE1, PRKAA1, PRPF38B, PRRC2C, PSMA4, PSME4, PUM2, QTMAN, RAB11A, RAB12, RAD54L2, RASA1, RASSF3, RASSF8, RBM12B, RBM18,
RBM4B, RBMXL1, RC3H2, RELN, REV3L, RGL2, RIPK2, RREB1, RSF1, RYR3, SCAF4, SERINC3, SETD5, SF3B1, SF3B4, SF3B6, SLC11A2, SLC25A13, SLC25A33, SLC38A2, SLC4A7, SMAD5, SMAD6, SMARCD1, SMARCD2,
SMC1A, SNRPD1, SNX10, SNX18, SNX3, SOCS4, SPEN, SRSF10, SSH2, ST8SIA4, STAG2, STK38, STS, STX6, TAGLN3, TARS2, TBC1D4, TBCEL, TDG, TGIF1, TIAL1, TM2D2, TMED7, TMEM170A, TMEM248,
TMEM59, TMEM97, TNPO1, TNRC6B, TOR1AIP2, TRIB1, TSNAX, TTL, TUBB, TXNRD1, UACA, UBE2C, UBE2D3, UBE2E1, UBE4A, UBN2, UBXN4, UHMK1, USP37, VCP, VLDLR, VPS52, WDR33, WDR37, YOD1,
YTHDF3, ZBED5, ZBTB21, ZC3H18, ZC3HAV1, ZMYM6, ZNF107, ZNF257, ZNF706, ZNF791, ZNF800, ZSWIM6

Targets supported by PAR-CLIP, qCLASH (1):
DMXL1
